Organism: Mus musculus
Source: MSigDB 2026.2.Mm, Mammalian Phenotype Ontology

Members (45):
Abcg5 Abcg8 Ace2 Ada Adamts2 Btbd7 Cabin1 Cav1 Cby1 Ccdc198 Cela1 Chfr Clock Cngb3 Dcaf5 Dcaf8 Fancm Fat3 Fnip1 Fstl1 Gfi1b Gnl2 Gtf2ird1 Hck Hmgb1
Hycc1 Itgb6 Lamc2 Ltbp3 Ltn1 Marchf6 Meis3 Mfap4 Mpp1 Pamr1 Plppr5 Prdm8 Prkab1 Ptchd4 Selenon Snap25 Tpsg1 Trex1 Wwtr1 Zim1

Gene set: MP_ABNORMAL_LUNG_ELASTANCE
anomaly in the ability of the lung to recoil toward its resting dimensions upon removal of pressure without disruption, usually expressed as the unit volume of change in the lung per unit of decreased pressure change; the reciprocal of compliance
Exact source: MP:0011043
